Organism: Candida tropicalis MYA-3404
Source: Gene Ontology annotations
Aspect: cellular component
Evidence codes: IEA electronic annotation

Genes annotated directly (1):
- CTRG_02589 (uncharacterized protein): part of, IEA

Further genes annotated to more specific terms (4):
ADA2, GCN5, NGG1, SPT3

GO term: SAGA-type complex
A histone acetyltransferase complex that acetylates nucleosomal histones H2B, H3, or H4 and is required for the expression of a subset of Pol II-transcribed genes. This complex includes the acetyltransferases GCN5/KAT2A or PCAF/KAT2B, several proteins of the ADA, SGF and SPT families, and several TBP-associate proteins (TAFs).
Identifier: GO:0070461
Synonyms: SAGA family complex
Parent terms: is a histone acetyltransferase complex
Child terms with annotated genes: SAGA complex (1); ADA complex (3)
